WDR6
Homo sapiens, miEAA, miRTarBase mature

microRNAs (8):
- hsa-let-7a-5p
- hsa-miR-760
- hsa-miR-197-3p
- hsa-miR-222-3p
- hsa-miR-92a-3p
- hsa-miR-615-3p
- hsa-miR-425-5p
- hsa-miR-107
